Cell type: Gamma delta T cells
Species: Mus musculus
Database: PanglaoDB
Organ: Immune system
Germ layer: Mesoderm

Canonical markers (36):
- Adgrg1 (adhesion G protein-coupled receptor G1)
- Aspm (abnormal spindle microtubule assembly)
- Aurkb (aurora kinase B)
- Birc5 (baculoviral IAP repeat-containing 5)
- Ccl5 (C-C motif chemokine ligand 5)
- Ccnb1 (cyclin B1)
- Cd247 (CD247 antigen)
- Cd7 (CD7 antigen)
- Cenpa (centromere protein A)
- Cenpf (centromere protein F)
- Clic3 (chloride intracellular channel 3)
- Cst7 (cystatin F (leukocystatin))
- Ctsw (cathepsin W)
- Gzma (granzyme A)
- Gzmb (granzyme B)
- H2ax (H2A.X variant histone)
- H2az1 (H2A.Z variant histone 1)
- Hmgb2 (high mobility group box 2)
- Hopx (HOP homeobox)
- Ifitm1 (interferon induced transmembrane protein 1)
- Klrd1 (killer cell lectin-like receptor, subfamily D, member 1)
- Mki67 (antigen identified by monoclonal antibody Ki 67)
- Nkg7 (natural killer cell group 7 sequence)
- Nusap1 (nucleolar and spindle associated protein 1)
- Pcna (proliferating cell nuclear antigen)
- Prf1 (perforin 1 (pore forming protein))
- Ptgds (prostaglandin D2 synthase (brain))
- S100b (S100 protein, beta polypeptide, neural)
- Spon2 (spondin 2, extracellular matrix protein)
- Stmn1 (stathmin 1)
- Top2a (topoisomerase (DNA) II alpha)
- Trdc (T cell receptor delta, constant region)
- Troap (trophinin associated protein)
- Tuba1b (tubulin, alpha 1B)
- Tyms (thymidylate synthase)
- Ube2c (ubiquitin-conjugating enzyme E2C)

Other markers (9):
- Trdj1 (T cell receptor delta joining 1)
- Trgj1 (T cell receptor gamma joining 1)
- Trgv2 (T cell receptor gamma variable 2)
- Trgj2 (T cell receptor gamma joining 2)
- Trdv1 (T cell receptor delta variable 1)
- Trdj2 (T cell receptor delta joining 2)
- Trdv3 (T cell receptor delta variable 3)
- Trdd2 (T cell receptor delta diversity 2)
- Trdd1 (T cell receptor delta diversity 1)
